beta-CCM
Homo sapiens, DSigDB

Evidence: ChEMBL activity

Targets (4):
- CYP1A2 (cytochrome P450 family 1 subfamily A member 2): AC50 630.96 nM
- CYP2C19 (cytochrome P450 family 2 subfamily C member 19): Potency 3981.1 nM; AC50 3981.07 nM
- CYP3A4 (cytochrome P450 family 3 subfamily A member 4): Potency 15848.9 nM
- HSD17B10 (hydroxysteroid 17-beta dehydrogenase 10): Potency 25118.9 nM
